viral translational termination-reinitiation
Mus musculus, Gene Ontology annotations

A process which occurs as part of viral mRNA translation which allows expression of a downstream open reading frame (ORF) in a dicistronic mRNA. In this process, ribosomes translate the upstream ORF but following termination, a proportion of 40S subunits remain tethered to the mRNA and go on to re-initiate translation at the start codon of the downstream ORF.

Identifier: GO:0075525
Synonyms: termination reinitiation involved in viral translation; viral translation involving termination re-initiation; viral translation involving termination-reinitiation; viral translation involving translational stop-start
Parent terms: is a viral process; part of viral translation
Aspect: biological process
Evidence codes: IEA electronic annotation; ISO sequence orthology

Genes annotated directly: involved in, IEA; ISO (5):
Eif3b, Eif3a, Eif3l, Eif3g, Eif3d
